# cardiac muscle cell development (GO:0055013)

Organism: Danio rerio
Source: FishEnrichr library GO Biological Process 2018
Set type: genes annotated to a Gene Ontology biological process

Genes (44):
alpk3a, asb2b, bmp2b, cmlc1, cx36, cyp26a1, cyp26c1, erbb2, gsk3ab, hmcn2, hs3st1l1, igfn1, ilk, itgb1b, lrrc10, mat2aa, mef2ca, mef2cb, mybpc1, mybpc2a, mybpc2b, mybpc3, mybpha, mybphb, myl7,
mylka, mylkb, myom1a, myom1b, myom2a, myom2b, myom3, nexn, obsl1a, obsl1b, ogg1, opa1, rbfox1l, rbfox2, septin15, tln1, tomm70, tpm4a, ttn.2
